Organism: Homo sapiens
Source: Enrichr library Jensen TISSUES
Set type: genes or proteins expressed in a tissue or cell type
Resource: http://tissues.jensenlab.org/

Genes (12):
NDUFB9, ERVW-1, ITIH4, CCR5, NDUFA6, CBLIF, TCN2, CD4, GTF2H4, SCD5, NDUFB4, MMD

Gene list: b12
